Organism: Homo sapiens
Source: Harmonizome dataset GO Molecular Function Annotations 2023
Set type: molecular function
Association: gene-molecular function associations from curated gene annotations
Measurement: association by literature curation

Genes (94):
- DAZL (deleted in azoospermia like)
- CIRBP (cold inducible RNA binding protein)
- PABPC1 (poly(A) binding protein cytoplasmic 1)
- RBMS2 (RNA binding motif single stranded interacting protein 2)
- TUT1 (terminal uridylyl transferase 1, U6 snRNA-specific)
- TIAL1 (TIA1 cytotoxic granule associated RNA binding protein like 1)
- MEX3D (mex-3 RNA binding family member D)
- PABPC4 (poly(A) binding protein cytoplasmic 4)
- IGF2BP3 (insulin like growth factor 2 mRNA binding protein 3)
- LARP1 (La ribonucleoprotein 1, translational regulator)
- TIA1 (TIA1 cytotoxic granule associated RNA binding protein)
- PUM2 (pumilio RNA binding family member 2)
- ELAVL2 (ELAV like RNA binding protein 2)
- ZFP36L1 (ZFP36 like 1 zinc finger CCCH-type)
- FXR1 (FMR1 autosomal homolog 1)
- RBM47 (RNA binding motif protein 47)
- YBX3 (Y-box binding protein 3)
- UTP23 (UTP23 small subunit processome component)
- DAZ4 (deleted in azoospermia 4)
- PABPC1L (poly(A) binding protein cytoplasmic 1 like)
- SECISBP2 (SECIS binding protein 2)
- ZAR1L (zygote arrest 1 like)
- DAZ2 (deleted in azoospermia 2)
- DDX5 (DEAD-box helicase 5)
- EXOSC4 (exosome component 4)
- RBM24 (RNA binding motif protein 24)
- FXR2 (FMR1 autosomal homolog 2)
- GEMIN5 (gem nuclear organelle associated protein 5)
- PABPC5 (poly(A) binding protein cytoplasmic 5)
- HNRNPC (heterogeneous nuclear ribonucleoprotein C)
- AUH (AU RNA binding methylglutaconyl-CoA hydratase)
- RBM4 (RNA binding motif protein 4)
- SECISBP2L (SECIS binding protein 2 like)
- AGO2 (argonaute RISC catalytic component 2)
- RSL1D1 (ribosomal L1 domain containing 1)
- HNRNPA0 (heterogeneous nuclear ribonucleoprotein A0)
- ZNF385A (zinc finger protein 385A)
- RNF40 (ring finger protein 40)
- ILF3 (interleukin enhancer binding factor 3)
- ELAVL3 (ELAV like RNA binding protein 3)
- PUM1 (pumilio RNA binding family member 1)
- CPEB4 (cytoplasmic polyadenylation element binding protein 4)
- HNRNPA2B1 (heterogeneous nuclear ribonucleoprotein A2/B1)
- DHX36 (DEAH-box helicase 36)
- RNF20 (ring finger protein 20)
- TARDBP (TAR DNA binding protein)
- CPEB2 (cytoplasmic polyadenylation element binding protein 2)
- HNRNPU (heterogeneous nuclear ribonucleoprotein U)
- RBMS1 (RNA binding motif single stranded interacting protein 1)
- SERBP1 (SERPINE1 mRNA binding protein 1)
- CSDC2 (cold shock domain containing C2)
- CPSF1 (cleavage and polyadenylation specific factor 1)
- RPL41 (ribosomal protein L41)
- DDX17 (DEAD-box helicase 17)
- FMR1 (fragile X messenger ribonucleoprotein 1)
- ANGEL2 (angel homolog 2)
- LARP4 (La ribonucleoprotein 4)
- RPL5 (ribosomal protein L5)
- DAZAP1 (DAZ associated protein 1)
- PCBP4 (poly(rC) binding protein 4)
- TP53 (tumor protein p53)
- IGF2BP2 (insulin like growth factor 2 mRNA binding protein 2)
- IGF2BP1 (insulin like growth factor 2 mRNA binding protein 1)
- PABPC3 (poly(A) binding protein cytoplasmic 3)
- NUDT21 (nudix hydrolase 21)
- RNPS1 (RNA binding protein with serine rich domain 1)
- LRPPRC (leucine rich pentatricopeptide repeat containing)
- CPEB3 (cytoplasmic polyadenylation element binding protein 3)
- ELAVL4 (ELAV like RNA binding protein 4)
- DAZ3 (deleted in azoospermia 3)
- EXOSC9 (exosome component 9)
- CPEB1 (cytoplasmic polyadenylation element binding protein 1)
- KHSRP (KH-type splicing regulatory protein)
- LARP4B (La ribonucleoprotein 4B)
- CELF1 (CUGBP Elav-like family member 1)
- CARHSP1 (calcium regulated heat stable protein 1)
- RBMS3 (RNA binding motif single stranded interacting protein 3)
- CCT5 (chaperonin containing TCP1 subunit 5)
- RPS7 (ribosomal protein S7)
- EXOSC8 (exosome component 8)
- CRYZ (crystallin zeta)
- ZAR1 (zygote arrest 1)
- ZFP36 (ZFP36 zinc finger CCCH-type)
- PARN (poly(A)-specific ribonuclease)
- RC3H1 (ring finger and CCCH-type domains 1)
- ZC3H12A (zinc finger CCCH-type containing 12A)
- PABPC1L2A (poly(A) binding protein cytoplasmic 1 like 2A)
- BOLL (boule RNA binding protein)
- DAZ1 (deleted in azoospermia 1)
- CELF2 (CUGBP Elav-like family member 2)
- DND1 (DND microRNA-mediated repression inhibitor 1)
- PABPC4L (poly(A) binding protein cytoplasmic 4 like)
- ZFP36L2 (ZFP36 like 2 zinc finger CCCH-type)
- ELAVL1 (ELAV like RNA binding protein 1)

Gene list: mRNA 3'-UTR binding
Interacting selectively and non-covalently with the 3' untranslated region of an mRNA molecule. (Gene Ontology, GO_0003730)
Link: http://amigo.geneontology.org/amigo/term/GO:0003730
